Organism: Homo sapiens
Source: Enrichr library PFOCR Pathways 2023
Set type: genes read from a pathway figure of a published paper
Resource: https://pfocr.wikipathways.org/

Genes (40):
- AKT1 (AKT serine/threonine kinase 1)
- AKT2 (AKT serine/threonine kinase 2)
- AKT3 (AKT serine/threonine kinase 3)
- ARAF (A-Raf proto-oncogene, serine/threonine kinase)
- BAD (BCL2 associated agonist of cell death)
- BRAF (B-Raf proto-oncogene, serine/threonine kinase)
- CASP9 (caspase 9)
- CCND1 (cyclin D1)
- E2F1 (E2F transcription factor 1)
- E2F2 (E2F transcription factor 2)
- E2F3 (E2F transcription factor 3)
- EGF (epidermal growth factor)
- EGFR (epidermal growth factor receptor)
- ERBB2 (erb-b2 receptor tyrosine kinase 2)
- FOXO3 (forkhead box O3)
- GRB2 (growth factor receptor bound protein 2)
- HRAS (HRas proto-oncogene, GTPase)
- KRAS (KRas proto-oncogene, GTPase)
- MAP2K1 (mitogen-activated protein kinase kinase 1)
- MAP2K2 (mitogen-activated protein kinase kinase 2)
- MAPK1 (mitogen-activated protein kinase 1)
- MAPK3 (mitogen-activated protein kinase 3)
- NRAS (NRAS proto-oncogene, GTPase)
- PIK3CA (phosphatidylinositol-4,5-bisphosphate 3-kinase catalytic subunit alpha)
- PIK3CB (phosphatidylinositol-4,5-bisphosphate 3-kinase catalytic subunit beta)
- PIK3CD (phosphatidylinositol-4,5-bisphosphate 3-kinase catalytic subunit delta)
- PIK3CG (phosphatidylinositol-4,5-bisphosphate 3-kinase catalytic subunit gamma)
- PIK3R1 (phosphoinositide-3-kinase regulatory subunit 1)
- PIK3R3 (phosphoinositide-3-kinase regulatory subunit 3)
- PIK3R5 (phosphoinositide-3-kinase regulatory subunit 5)
- PLCG1 (phospholipase C gamma 1)
- PLCG2 (phospholipase C gamma 2)
- PRKCA (protein kinase C alpha)
- PRKCB (protein kinase C beta)
- PRKCG (protein kinase C gamma)
- RASSF1 (Ras association domain family member 1)
- RB1 (RB transcriptional corepressor 1)
- SOS1 (SOS Ras/Rac guanine nucleotide exchange factor 1)
- SOS2 (SOS Ras/Rho guanine nucleotide exchange factor 2)
- TGFA (transforming growth factor alpha)

Gene list: PMC3632131 F1
Study: PMC3632131
